Phenotype: increased mRNA-derived small RNA level
Species: Schizosaccharomyces pombe
Database: PomBase single-locus phenotype annotations
Description: A cell phenotype observed in the vegetative growth phase of the life cycle in which the amount of small RNA (such as siRNA) derived from mRNA transcripts measured in a cell is greater than normal.
Identifier: FYPO:0003104
Synonyms: increased mRNA-derived small RNA level during vegetative growth; increased mRNA-derived small transcript level
Parent terms: is a increased RNA level during vegetative growth

Genes whose perturbation gives this phenotype (1):
- rrp6 (exosome 3'-5' exoribonuclease subunit Rrp6): rrp6delta (deletion, transcript expression level) PMID:24095277
